# HP_TONGUE_MUSCLE_WEAKNESS

Organism: Homo sapiens
Source: MSigDB 2026.2.Hs, Human Phenotype Ontology

Tongue muscle weakness. Reduced strength of the tongue musculature, resulting in difficulties moving the tongue and possible accompanied by dysarthria or dysphagia. []

Members (16):
NOTCH2NLC PLCB4 NUTM2B-AS1 ABCD3 GAA SBF2 LRP12 ATP13A2 GIPC1 RILPL1 PABPN1 SH3TC2 ALS2 EDN1 FRAS1 GNAI3

Exact source: HP:0000183
